Organism: Homo sapiens
Source: Enrichr library CellMarker Augmented 2021
Set type: marker genes of a cell type
Resource: http://biocc.hrbmu.edu.cn/CellMarker/

Genes (103):
ACP5 ADAMDEC1 ADCY7 ANPEP APOBR ARHGDIB BTK C3AR1 CCL3 CCR1 CCRL2 CD300C CD300LF CD33 CD53 CD68 CD86 CSF1R CSF2RB CTSS CTSZ CYBB CYTH4 DOCK2 DOK3
EHBP1L1 ENG EVI2B FCER1G FCGR2B FCGR2C FERMT3 FES FGR FOLR2 FPR3 GAB3 GBGT1 GPR84 HCK HCLS1 HK3 HLA-DMA HLX ICAM1 IFI30 IL4I1 ITGAM ITGAX ITGB2
LAIR1 LAPTM5 LGALS9 LILRB2 LILRB4 LSP1 LY86 LYL1 MAN2B1 MILR1 MS4A14 MS4A4A MS4A7 MYO1G NCF1C NCF2 NCF4 NCKAP1L NRROS P2RX1 PARP10 PARVG PIK3R6 PLEK PLEKHO2
PTGS1 RAC2 RNASE6 SCARF1 SH2B3 SH3TC1 SIGLEC1 SIGLEC22P SIGLEC7 SLAMF8 SLC15A3 SLC43A3 SLC8B1 SPI1 SRGN STAB1 STAT5A TCIRG1 TFEC TFRC TIFAB TNFRSF14 TNFRSF1B TRPV2 TYROBP
UBA7 VSIG4 WDFY4

Gene list: Proerythroblast:Germ
